Relations of Homo sapiens ZNF668 in curated interaction databases, through Pathway Commons

ZNF668 interacts with AATF (BioGRID) [PMID 33961781]; ABT1 (BioGRID) [PMID 33961781]; ANOS1 (BioGRID) [PMID 33961781]; APOBEC3C (BioGRID) [PMID 33961781]; BMS1 (BioGRID) [PMID 33961781]; BYSL (IntAct/BioGRID) [PMID 32296183]; C7orf50 (BioGRID) [PMID 33961781]; C8orf33 (BioGRID) [PMID 33961781]; CBX6 (BioGRID) [PMID 33961781]; CCDC137 (BioGRID) [PMID 33961781]; CCDC140 (BioGRID) [PMID 33961781]; CEBPZ (BioGRID) [PMID 33961781]; CEP170P1 (IntAct/BioGRID) [PMID 26496610]; CLCN2 (IntAct/BioGRID) [PMID 26496610]; CTCF (BioGRID) [PMID 33961781]; CUL3 (BioGRID) [PMID 35563538]; DDX10 (BioGRID) [PMID 33961781]; DDX18 (BioGRID) [PMID 33961781]; DDX24 (BioGRID) [PMID 33961781]; DDX27 (BioGRID) [PMID 33961781]; DDX31 (BioGRID) [PMID 33961781]; DDX50 (BioGRID) [PMID 33961781]; DDX51 (BioGRID) [PMID 33961781]; DDX52 (BioGRID) [PMID 33961781]; DDX54 (BioGRID) [PMID 33961781].
ZNF668 interacts with DDX56 (BioGRID) [PMID 33961781]; DGCR8 (IntAct/BioGRID) [PMID 28514442, 33961781]; DHX30 (BioGRID) [PMID 33961781]; DHX36 (BioGRID) [PMID 33961781]; DHX37 (BioGRID) [PMID 33961781]; DHX57 (BioGRID) [PMID 33961781]; ELAVL1 (BioGRID) [PMID 19322201]; ESR2 (BioGRID) [PMID 29509190]; FAM111A (BioGRID) [PMID 33961781]; FTSJ3 (BioGRID) [PMID 33961781]; GLYR1 (BioGRID) [PMID 33961781]; GNL2 (BioGRID) [PMID 33961781]; GPATCH4 (IntAct/BioGRID) [PMID 28514442, 33961781]; GTF3C1 (BioGRID) [PMID 33961781]; GTPBP10 (BioGRID) [PMID 33961781]; GTPBP4 (BioGRID) [PMID 33961781]; H1-1 (IntAct/BioGRID) [PMID 26186194, 28514442, 33961781]; H1-3 (BioGRID) [PMID 33961781]; H1-4 (IntAct/BioGRID) [PMID 28514442, 33961781]; H1-6 (IntAct/BioGRID) [PMID 28514442, 33961781]; H1-7 (BioGRID) [PMID 33961781]; H2AB2 (BioGRID) [PMID 33961781]; H2AB3 (BioGRID) [PMID 33961781]; H2AC21 (BioGRID) [PMID 33961781]; H2AX (BioGRID) [PMID 33961781].
ZNF668 interacts with H4C1 (BioGRID) [PMID 30804502]; H4C11 (BioGRID) [PMID 30804502]; H4C12 (BioGRID) [PMID 30804502]; H4C13 (BioGRID) [PMID 30804502]; H4C14 (BioGRID) [PMID 30804502]; H4C15 (BioGRID) [PMID 30804502]; H4C16 (BioGRID) [PMID 30804502]; H4C2 (BioGRID) [PMID 30804502]; H4C3 (BioGRID) [PMID 30804502]; H4C4 (BioGRID) [PMID 30804502]; H4C5 (BioGRID) [PMID 30804502]; H4C6 (BioGRID) [PMID 30804502]; H4C8 (BioGRID) [PMID 30804502]; H4C9 (BioGRID) [PMID 30804502]; HMGB2 (IntAct/BioGRID) [PMID 29721183, 32867128]; IL17B (BioGRID) [PMID 33961781]; ILF3 (BioGRID) [PMID 33961781]; IMP4 (BioGRID) [PMID 33961781]; KAT5 (BioGRID) [PMID 23777805]; KCMF1 (BioGRID) [PMID 29511261]; KIF21A (IntAct/BioGRID) [PMID 26496610]; KIF22 (IntAct/BioGRID) [PMID 26496610]; KIF2C (IntAct/BioGRID) [PMID 26496610]; KNOP1 (BioGRID) [PMID 33961781]; KRR1 (BioGRID) [PMID 33961781].
ZNF668 interacts with LARP7 (BioGRID) [PMID 33961781]; LIN28A (BioGRID) [PMID 33961781]; LLGL2 (IntAct/BioGRID) [PMID 26496610]; LYAR (BioGRID) [PMID 33961781]; MAGEB2 (BioGRID) [PMID 33961781]; MAK16 (BioGRID) [PMID 33961781]; MATR3 (IntAct/BioGRID) [PMID 26496610]; MDM2 (BioGRID) [PMID 21852383]; MPHOSPH10 (BioGRID) [PMID 33961781]; MRPS25 (BioGRID) [PMID 33961781]; MYBBP1A (BioGRID) [PMID 33961781]; MYCN (BioGRID) [PMID 35013218]; NAT10 (BioGRID) [PMID 33961781]; NCL (BioGRID) [PMID 33961781]; NEIL1 (BioGRID) [PMID 33961781]; NEPRO (BioGRID) [PMID 33961781]; NIP7 (BioGRID) [PMID 33961781]; NKRF (BioGRID) [PMID 33961781]; NMNAT1 (BioGRID) [PMID 33961781]; NOC3L (BioGRID) [PMID 33961781]; NOL12 (IntAct/BioGRID) [PMID 26186194, 28514442, 33961781]; NOM1 (BioGRID) [PMID 33961781]; NOP16 (BioGRID) [PMID 33961781]; NOP2 (BioGRID) [PMID 33961781]; NOP53 (BioGRID) [PMID 33961781].
ZNF668 interacts with NOP9 (BioGRID) [PMID 33961781]; NOTCH2 (BioGRID) [PMID 33961781]; NPM1 (BioGRID) [PMID 21852383, 26186194, 33961781]; NPM3 (BioGRID) [PMID 33961781]; NSA2 (BioGRID) [PMID 33961781]; NSD2 (BioGRID) [PMID 33961781]; OASL (BioGRID) [PMID 33961781]; PAK1IP1 (BioGRID) [PMID 33961781]; PNMA8A (BioGRID) [PMID 33961781]; POLRMT (BioGRID) [PMID 33961781]; PPAN (BioGRID) [PMID 33961781]; PRKRA (BioGRID) [PMID 33961781]; PRNP (BioGRID) [PMID 36543142]; PRPF31 (IntAct/BioGRID) [PMID 32296183]; PRR11 (IntAct/BioGRID) [PMID 26186194, 28514442, 33961781]; PRR3 (BioGRID) [PMID 33961781]; PUM3 (BioGRID) [PMID 33961781]; PURA (BioGRID) [PMID 33961781]; PURG (BioGRID) [PMID 33961781]; RARA (BioGRID) [PMID 21852383, 26186194, 33961781]; RBM19 (BioGRID) [PMID 33961781]; RBM34 (BioGRID) [PMID 33961781]; RBM4 (IntAct/BioGRID) [PMID 26496610]; RBM4B (BioGRID) [PMID 33961781]; RBMX2 (BioGRID) [PMID 33961781].
ZNF668 interacts with RC3H1 (BioGRID) [PMID 30209976]; REXO4 (BioGRID) [PMID 33961781]; RFC1 (BioGRID) [PMID 33961781]; RNF113A (BioGRID) [PMID 35819319]; RNF151 (BioGRID) [PMID 33961781]; RNF4 (BioGRID) [PMID 29180619]; RPF1 (BioGRID) [PMID 33961781]; RPF2 (BioGRID) [PMID 33961781]; RPL10 (BioGRID) [PMID 33961781]; RPL10A (BioGRID) [PMID 33961781]; RPL11 (BioGRID) [PMID 33961781]; RPL12 (BioGRID) [PMID 33961781]; RPL13 (BioGRID) [PMID 33961781]; RPL13A (BioGRID) [PMID 33961781]; RPL14 (IntAct/BioGRID) [PMID 26186194, 28514442, 33961781]; RPL17 (BioGRID) [PMID 33961781]; RPL18 (BioGRID) [PMID 33961781]; RPL18A (BioGRID) [PMID 33961781]; RPL19 (BioGRID) [PMID 33961781]; RPL23A (BioGRID) [PMID 33961781]; RPL26L1 (BioGRID) [PMID 33961781]; RPL3 (BioGRID) [PMID 33961781]; RPL30 (IntAct/BioGRID) [PMID 28514442, 33961781]; RPL31 (BioGRID) [PMID 33961781]; RPL36 (BioGRID) [PMID 33961781].
ZNF668 interacts with RPL4 (BioGRID) [PMID 33961781]; RPL6 (BioGRID) [PMID 33961781]; RPL7 (IntAct/BioGRID) [PMID 28514442, 33961781]; RPL7A (BioGRID) [PMID 33961781]; RPL8 (BioGRID) [PMID 26186194, 33961781]; RPLP0 (BioGRID) [PMID 33961781]; RPLP1 (BioGRID) [PMID 33961781]; RPLP2 (BioGRID) [PMID 33961781]; RPS10 (BioGRID) [PMID 33961781]; RPS13 (BioGRID) [PMID 33961781]; RPS15 (BioGRID) [PMID 33961781]; RPS16 (BioGRID) [PMID 33961781]; RPS19 (BioGRID) [PMID 33961781]; RPS2 (BioGRID) [PMID 33961781]; RPS24 (BioGRID) [PMID 33961781]; RPS3 (BioGRID) [PMID 33961781]; RPS3A (BioGRID) [PMID 33961781]; RPS4Y2 (BioGRID) [PMID 33961781]; RPS5 (BioGRID) [PMID 33961781]; RPS6 (BioGRID) [PMID 33961781]; RPS8 (BioGRID) [PMID 26186194, 33961781]; RPS9 (BioGRID) [PMID 33961781]; RRP12 (BioGRID) [PMID 33961781]; RRP1B (BioGRID) [PMID 33961781]; RRP8 (IntAct/BioGRID) [PMID 28514442, 33961781].
ZNF668 interacts with RRS1 (BioGRID) [PMID 33961781]; RSBN1L (BioGRID) [PMID 33961781]; RSL1D1 (BioGRID) [PMID 33961781]; RSL24D1 (BioGRID) [PMID 33961781]; SGTB (IntAct/BioGRID) [PMID 26496610]; SPATS2 (BioGRID) [PMID 33961781]; SPATS2L (BioGRID) [PMID 33961781]; SREK1 (BioGRID) [PMID 33961781]; SRP14 (BioGRID) [PMID 33961781]; SRP68 (BioGRID) [PMID 33961781]; SRPK2 (BioGRID) [PMID 33961781]; SRSF1 (BioGRID) [PMID 33961781]; SRSF5 (BioGRID) [PMID 33961781]; SRSF6 (BioGRID) [PMID 33961781]; STAU1 (BioGRID) [PMID 33961781]; STAU2 (BioGRID) [PMID 33961781]; SUGP2 (BioGRID) [PMID 33961781]; SURF6 (BioGRID) [PMID 33961781]; TAF1A (BioGRID) [PMID 33961781]; TENT4B (BioGRID) [PMID 33961781]; TEX10 (BioGRID) [PMID 33961781]; THAP12 (BioGRID) [PMID 33961781]; TOE1 (BioGRID) [PMID 33961781]; TP53 (BioGRID) [PMID 21852383]; TRIM25 (BioGRID) [PMID 29117863].
ZNF668 interacts with TRIM71 (BioGRID) [PMID 33961781]; TTF1 (BioGRID) [PMID 33961781]; TUT7 (BioGRID) [PMID 33961781]; URB1 (BioGRID) [PMID 33961781]; UTP3 (BioGRID) [PMID 33961781]; VCX (BioGRID) [PMID 32296183]; VHL (BioGRID) [PMID 35205757]; WDR46 (BioGRID) [PMID 28514442, 33961781]; XRN1 (BioGRID) [PMID 33961781]; YBX1 (BioGRID) [PMID 33961781]; YBX2 (BioGRID) [PMID 33961781]; YTHDC2 (BioGRID) [PMID 33961781]; ZBTB11 (BioGRID) [PMID 33961781]; ZBTB24 (BioGRID) [PMID 33961781]; ZBTB47 (BioGRID) [PMID 33961781]; ZC3H10 (BioGRID) [PMID 33961781]; ZC3HAV1 (BioGRID) [PMID 33961781]; ZCCHC3 (BioGRID) [PMID 33961781]; ZFP62 (BioGRID) [PMID 33961781]; ZKSCAN8 (BioGRID) [PMID 33961781]; ZMYM4 (BioGRID) [PMID 33961781]; ZNF165 (IntAct/BioGRID) [PMID 32296183]; ZNF184 (BioGRID) [PMID 33961781]; ZNF250 (IntAct/BioGRID) [PMID 32296183]; ZNF317 (BioGRID) [PMID 33961781].
ZNF668 interacts with ZNF346 (BioGRID) [PMID 33961781]; ZNF354A (BioGRID) [PMID 33961781]; ZNF467 (BioGRID) [PMID 33961781]; ZNF512 (IntAct/BioGRID) [PMID 28514442, 33961781]; ZNF574 (BioGRID) [PMID 33961781]; ZNF629 (BioGRID) [PMID 33961781]; ZNF638 (BioGRID) [PMID 33961781]; ZNF646 (BioGRID) [PMID 33961781]; ZNF70 (BioGRID) [PMID 33961781]; ZNF770 (BioGRID) [PMID 33961781]; ZNF777 (BioGRID) [PMID 33961781]; ZNF792 (IntAct/BioGRID) [PMID 32296183].